Organism: Rattus norvegicus
Source: Gene Ontology annotations
Aspect: biological process
Evidence codes: IBA biological aspect of ancestor; IEA electronic annotation; ISO sequence orthology; ISS sequence or structural similarity

Genes annotated directly (9):
- Ezh1 (enhancer of zeste 1 polycomb repressive complex 2 subunit): involved in, IEA
- Ezh2 (enhancer of zeste 2 polycomb repressive complex 2 subunit): involved in, IEA
- L3mbtl1 (L3MBTL histone methyl-lysine binding protein 1): involved in, ISO
- Morc2 (MORC family CW-type zinc finger 2): involved in, ISO
- Mphosph8 (M-phase phosphoprotein 8): involved in, ISS; IBA; ISO
- Pphln1 (periphilin 1): involved in, ISO
- Tasor (transcription activation suppressor): involved in, IEA; ISO
- Zfp512 (zinc finger protein 512): involved in, IEA; ISO
- Zfp512b (zinc finger protein 512B): involved in, IEA; ISO

Further genes annotated to more specific terms (54):
- Atf7ip (activating transcription factor 7 interacting protein)
- Atrx (ATRX, chromatin remodeler)
- Baz2a (bromodomain adjacent to zinc finger domain, 2A)
- Bend3 (BEN domain containing 3)
- Bmi1 (BMI1 proto-oncogene, polycomb ring finger)
- C1h19orf84 (similar to human chromosome 19 open reading frame 84)
- Cenpv (centromere protein V)
- Ctcf (CCCTC-binding factor)
- Daxx (death-domain associated protein)
- Ddx4 (DEAD-box helicase 4)
- Dicer1 (dicer 1 ribonuclease III)
- Dnmt1 (DNA methyltransferase 1)
- Dnmt3a (DNA methyltransferase 3 alpha)
- Dnmt3b (DNA methyltransferase 3 beta)
- Dnmt3c
- Dnmt3l (DNA methyltransferase 3 like)
- Ehmt1 (euchromatic histone lysine methyltransferase 1)
- Ehmt2 (euchromatic histone lysine methyltransferase 2)
- ENSRNOG00000063631
- Fkbp6 (FKBP prolyl isomerase family member 6)
- G2e3 (G2/M-phase specific E3 ubiquitin protein ligase)
- Hat1 (histone acetyltransferase 1)
- Hdac1 (histone deacetylase 1)
- Hells (helicase, lymphoid specific)
- Kmt2b (lysine methyltransferase 2B)
- Mael (maelstrom spermatogenic transposon silencer)
- Mbd2 (methyl-CpG binding domain protein 2)
- Mbd3 (methyl-CpG binding domain protein 3)
- Mbd3l1 (methyl-CpG binding domain protein 3-like 1)
- Morc1 (MORC family CW-type zinc finger 1)
- Mov10l1 (Mov10 like RNA helicase 1)
- Piwil1 (piwi-like RNA-mediated gene silencing 1)
- Piwil2 (piwi-like RNA-mediated gene silencing 2)
- Piwil4 (piwi-like RNA-mediated gene silencing 4)
- Ppm1d (protein phosphatase, Mg2+/Mn2+ dependent, 1D)
- Resf1 (retroelement silencing factor 1)
- Rif1 (replication timing regulatory factor 1)
- Setdb1 (SET domain bifurcated histone lysine methyltransferase 1)
- Sirt1 (sirtuin 1)
- Sirt6 (sirtuin 6)
- Smarca5 (SNF2 related chromatin remodeling ATPase 5)
- Smyd5 (SMYD family member 5)
- Spin1 (spindlin 1)
- Spocd1 (SPOC domain containing 1)
- Suv39h1 (SUV39H1 histone lysine methyltransferase)
- Suv39h2 (SUV39H2 histone lysine methyltransferase)
- Suz12 (SUZ12 polycomb repressive complex 2 subunit)
- Tdrd1 (tudor domain containing 1)
- Tdrd12 (tudor domain containing 12)
- Tdrd5 (tudor domain containing 5)
- Tdrd9 (tudor domain containing 9)
- Tex15 (testis expressed 15, meiosis and synapsis associated)
- Tnrc18 (trinucleotide repeat containing 18)
- Trim28 (tripartite motif-containing 28)

GO term: constitutive heterochromatin formation
The compaction of chromatin into heterochromatin, a conformation that is refractory to transcription and in that involves the methylation of histone H3K9. Constitutive heterochromatin cannot be converted back to euchromatin, the transcriptionally-active conformation.
Identifier: GO:0140719
Synonyms: constitutive heterochromatin assembly
Parent terms: is a heterochromatin formation
Child terms with annotated genes: DNA methylation-dependent constitutive heterochromatin formation (38); pericentric heterochromatin formation (8); subtelomeric heterochromatin formation (8); transposable element silencing by heterochromatin formation (28)
